Organism: Mus musculus
Source: MSigDB 2026.2.Mm, Mammalian Phenotype Ontology

Members (83):
Arhgap17, Arhgef1, Arid3a, Atp11c, Bach2, Bcl10, Bcl3, Blnk, Bst1, Btk, Card11, Cd19, Cd6, Cd79a, Cd79b, Cd81, Cdh17, Cr2, Cyld, Dapp1, Dclre1c, Diaph1, Dll1, Dock2, Dock8,
Ebf1, Ets1, Fgfr4, Fnip1, Gimap1, Gimap5, Gt(ROSA)26Sor, Hax1, Ighm, Ikzf1, Il5ra, Il6st, Il7r, Jak3, Klhl14, Lyn, Malt1, Ms4a1, Myb, Nedd9, Nfkb1, Nfkbid, Niban3, Nlrp1a, Notch2,
Pax5, Pdcd1, Pepd, Pfdn1, Pik3ap1, Pik3cd, Pik3r1, Plcg2, Plcl2, Pld4, Pnp, Pou2f2, Prkcb, Prkdc, Ptpn2, Ptpn6, Ptprc, Rac2, Rel, Sema4d, Sfn, Sh3bp2, Spi1, Spns2, Sppl2a,
Stat1, Stk4, Themis, Tlr8, Vav1, Wbp1l, Zeb1, Zfp574

Gene list: MP_DECREASED_B_1_B_CELL_NUMBER
reduced number of the subset of B cells found predominantly in the peritoneum, pleural cavities, and spleen, and enriched for self-reactivity
Exact source: MP:0004978
